Organism: Xenopus laevis
Source: Gene Ontology annotations
Aspect: molecular function
Evidence codes: IEA electronic annotation; ISS sequence or structural similarity

Genes annotated directly (2):
- sirt5.S (sirtuin 5 S homeolog): enables, IEA; ISS
- sirt5.L (sirtuin 5 L homeolog): enables, IEA; ISS

GO term: protein-malonyllysine demalonylase activity
Catalysis of the reaction: N(6)-malonyl-L-lysyl-[protein] + NAD+ + H2O = 2''-O-malonyl-ADP-D-ribose + nicotinamide + L-lysyl-[protein].
Identifier: GO:0036054
Synonyms: peptidyl-malonyllysine demalonylase activity; protein lysine demalonylation activity; protein malonyl lysine demalonylation activity
Parent terms: is a hydrolase activity, acting on carbon-nitrogen (but not peptide) bonds, in linear amides; is a catalytic activity, acting on a protein
